Organism: Homo sapiens
Source: Enrichr library Rummagene transcription factors
Set type: gene sets mined from supplementary tables of open-access papers
Resource: https://rummagene.com/

Genes (229):
ABHD5, ABTB1, ACAP3, ACP6, ADAM19, ADAMTSL4, ADAR, AGPAT1, AGTRAP, AIF1, AMPD2, ANO10, ARAP3, ARG1, ARHGAP26, ARHGEF11, ARHGEF2, ARID5A, ARPC4, ATG4B, ATG7, ATP6V0B, BAP1, BASP1, BCL6,
CACNA1E, CAMK4, CAPG, CCDC17, CCNJL, CD14, CD74, CDA, CDC42EP3, CHIC2, CHST2, CLCN2, CNPY3, COX17, CPT2, CSF1R, CSF3R, CSRNP1, CTDSP1, CTNNBIP1, CXCR1, DDX41, DEDD, DEF6, DGKG,
DIAPH1, DIS3L2, DOK3, DTNBP1, DUSP1, DYSF, EBF1, ECE1, EFHD2, ELAPOR1, EPHX4, FAM193B, FAM53C, FBXO9, FCER1G, FCRL2, FCRL3, FCRL5, FGR, FLOT1, FOSL2, GAK, GALNT2, GATAD2B, GCM1,
GNAI2, GNG5, GNG5B, GPATCH3, GPSM3, GPX3, GRK6, H1-10, H6PD, HAVCR2, HCLS1, HDLBP, HK3, HPCAL1, HPSE, IGF2R, IL1RN, INO80B, INPP5D, IQSEC1, IRF1, JARID2, KCNAB2, KDM1B, KIAA0040,
KIAA0232, KIAA0319L, KIT, KLHDC8B, KLHL18, KLHL21, LAPTM5, LEMD2, LGR6, LMAN2, LMO4, LST1, LYRM7, MAD2L2, MAML3, MAP7D1, MAPKAPK3, MATN1, MEGF6, MGAT1, MTF1, MTMR14, MTX1, MXD3, MYD88,
MYO7B, NAGK, NBEAL2, NCF2, NCOA1, NCSTN, NDUFS2, NEU1, NFYC, NPPB, NPPC, PADI2, PADI4, PBXIP1, PDLIM7, PEF1, PFKFB4, PGD, PHC2, PLOD1, PLXND1, PMF1, PMF1-BGLAP, POLN, PPM1M,
PPP1R10, PRKCD, PRKCZ, PSD4, PSRC1, PTAFR, RAB24, RERE, RGL2, RGS14, RHOB, RHOH, RIPK1, RNF19B, RNPEP, ROPN1L, RPS6KA1, S100A11, S100A4, S100A6, S100A9, SCTR, SEMA4A, SH3BGRL3, SH3BP5L,
SH3RF3, SH3TC1, SHISA5, SIL1, SKIC2, SLC11A1, SLC16A10, SLC22A1, SLC25A20, SLC26A8, SLC27A3, SLC36A1, SLC49A4, SLC5A6, SLC6A6, SLC9A1, SMAP2, SPINK2, SQSTM1, SRA1, STK10, STK11IP, STK40, STX11, SYTL1,
SYTL3, TAF12, TAGLN2, TAPBP, TBC1D1, TBC1D14, TENT5A, TENT5C, TFEB, TKT, TMEM115, TMEM127, TNFRSF1B, TNFRSF9, TRAK2, TRANK1, TREM1, TRIM62, TUBA4A, TUBB2A, UBR4, UBXN11, VPS72, WDTC1, YIPF3,
ZBTB48, ZDHHC18, ZNF366, ZNF672

Gene list: PMC9434001-Table 1.XLSX-Sheet 1-ZBTB7B ZBTB7B
Study: PMC9434001
